PROSER1
Homo sapiens, miEAA, NPInter mature

microRNAs (39):
- hsa-miR-452-3p
- hsa-miR-302a-3p
- hsa-miR-132-3p
- hsa-miR-205-5p
- hsa-miR-192-3p
- hsa-miR-379-3p
- hsa-miR-335-3p
- hsa-miR-212-5p
- hsa-miR-370-3p
- hsa-miR-375-3p
- hsa-miR-892c-3p
- hsa-miR-215-5p
- hsa-miR-20b-3p
- hsa-miR-409-5p
- hsa-miR-526b-3p
- hsa-miR-330-3p
- hsa-miR-367-3p
- hsa-miR-299-3p
- hsa-miR-323a-3p
- hsa-miR-25-3p
- hsa-miR-92a-1-5p
- hsa-miR-302b-3p
- hsa-miR-300
- hsa-miR-490-3p
- hsa-miR-519d-3p
- hsa-miR-221-3p
- hsa-miR-106b-3p
- hsa-miR-106a-3p
- hsa-miR-494-3p
- hsa-miR-615-3p
- hsa-miR-6893-3p
- hsa-miR-4676-3p
- hsa-miR-381-3p
- hsa-miR-488-3p
- hsa-miR-363-5p
- hsa-miR-382-5p
- hsa-miR-92b-3p
- hsa-miR-130a-3p
- hsa-miR-93-3p
